Gene list: Human papillomavirus 116 E2 protein
Species: Homo sapiens
Database: Enrichr library Virus-Host PPI P-HIPSTer 2020
Set type: human proteins that interact, or are predicted to interact, with a virus or viral protein
Resource: http://phipster.org/

Genes (44):
ARHGEF4, ATM, BAG3, BAG6, BRCA1, BRDT, CD8A, CDK2, CSNK2A1, CTNNB1, DIAPH1, ERBB2, EVL, EZR, FASLG, FMNL1, FN1, GRB2, GSK3B, HSP90AA1, ITGA4, KAT2B, LILRB1, LRRK2, MARCKS,
PFAS, PSMD4, SFN, SRC, SRPK2, STAT1, STAT3, SYVN1, TARS1, TRIB3, U2AF2, VARS1, WASF1, YWHAB, YWHAE, YWHAG, YWHAH, YWHAQ, YWHAZ
